Gene set: Glucosylceramide (d18:1/26:0)
Species: Homo sapiens
Database: Harmonizome dataset HMDB Metabolites of Enzymes
Link: http://www.hmdb.ca/metabolites/HMDB04977
Set type: metabolite
Association: protein-metabolite associations by manual literature curation
Measurement: association by literature curation

Genes (61):
- PIGL (phosphatidylinositol glycan anchor biosynthesis class L)
- PIGK (phosphatidylinositol glycan anchor biosynthesis class K)
- GLTPD2 (glycolipid transfer protein domain containing 2)
- ENPP7 (ectonucleotide pyrophosphatase/phosphodiesterase 7)
- ABCA7 (ATP binding cassette subfamily A member 7)
- CD1E (CD1e molecule)
- PLEKHA8 (pleckstrin homology domain containing A8)
- LBP (lipopolysaccharide binding protein)
- PIGN (phosphatidylinositol glycan anchor biosynthesis class N)
- PIGU (phosphatidylinositol glycan anchor biosynthesis class U)
- NPC2 (NPC intracellular cholesterol transporter 2)
- SMPD2 (sphingomyelin phosphodiesterase 2)
- CD1A (CD1a molecule)
- CERS1 (ceramide synthase 1)
- PRKAA1 (protein kinase AMP-activated catalytic subunit alpha 1)
- B3GALT5 (beta-1,3-galactosyltransferase 5)
- PIGF (phosphatidylinositol glycan anchor biosynthesis class F)
- GPAA1 (glycosylphosphatidylinositol anchor attachment 1)
- GALC (galactosylceramidase)
- CD1B (CD1b molecule)
- KLRB1 (killer cell lectin like receptor B1)
- CD1D (CD1d molecule)
- PIGB (phosphatidylinositol glycan anchor biosynthesis class B)
- PIGP (phosphatidylinositol glycan anchor biosynthesis class P)
- PIGY (phosphatidylinositol glycan anchor biosynthesis class Y)
- GLB1 (galactosidase beta 1)
- ASAH1 (N-acylsphingosine amidohydrolase 1)
- UGCG (UDP-glucose ceramide glucosyltransferase)
- ASAH2 (N-acylsphingosine amidohydrolase 2)
- PIGQ (phosphatidylinositol glycan anchor biosynthesis class Q)
- LCT (lactase)
- ACER2 (alkaline ceramidase 2)
- PIGA (phosphatidylinositol glycan anchor biosynthesis class A)
- GM2A (ganglioside GM2 activator)
- SMPD3 (sphingomyelin phosphodiesterase 3)
- SMPD1 (sphingomyelin phosphodiesterase 1)
- GBGT1 (globoside alpha-1,3-N-acetylgalactosaminyltransferase 1 (FORS blood group))
- GBA2 (glucosylceramidase beta 2)
- PIGZ (phosphatidylinositol glycan anchor biosynthesis class Z (Gwada blood group))
- PIGO (phosphatidylinositol glycan anchor biosynthesis class O)
- PIGV (phosphatidylinositol glycan anchor biosynthesis class V)
- PIGG (phosphatidylinositol glycan anchor biosynthesis class G (EMM blood group))
- PIGX (phosphatidylinositol glycan anchor biosynthesis class X)
- GBA1 (glucosylceramidase beta 1)
- B3GNT5 (UDP-GlcNAc:betaGal beta-1,3-N-acetylglucosaminyltransferase 5)
- CERT1 (ceramide transporter 1)
- PIGC (phosphatidylinositol glycan anchor biosynthesis class C)
- PIGT (phosphatidylinositol glycan anchor biosynthesis class T)
- SMPD4 (sphingomyelin phosphodiesterase 4)
- PIGM (phosphatidylinositol glycan anchor biosynthesis class M)
- GLTP (glycolipid transfer protein)
- CD1C (CD1c molecule)
- ASAH2B (N-acylsphingosine amidohydrolase 2B)
- ACER1 (alkaline ceramidase 1)
- PLEKHA8P1 (pleckstrin homology domain containing A8 pseudogene 1)
- CPTP (ceramide-1-phosphate transfer protein)
- PIGW (phosphatidylinositol glycan anchor biosynthesis class W)
- B4GALT6 (beta-1,4-galactosyltransferase 6)
- CERS5 (ceramide synthase 5)
- PIGH (phosphatidylinositol glycan anchor biosynthesis class H)
- PIGS (phosphatidylinositol glycan anchor biosynthesis class S)
